Central Areolar Choroidal Dystrophy 2
Homo sapiens, Rat Genome Database disease ontology annotations

Identifier: DOID:9005836
Synonyms: CACD2; progressive macular dystrophy
Parent terms: is a partial central choroid dystrophy
Evidence codes: EXP inferred from experiment; IAGP association of genotype and phenotype

Genes annotated directly (1):
- PRPH2 (peripherin 2): EXP from CTD; IAGP from ClinVar; IAGP from OMIM; 4 more
